# Esophageal Achalasia

Organism: Homo sapiens
Source: Harmonizome dataset HuGE Navigator Gene-Phenotype Associations
Set type: phenotype
Association: gene-phenotype associations by automated GWAS curation
Measurement: genetic association by text-mining

An esophageal disease that is characterized by an inability of the esophagus to move food toward the stomach resulting from the lower esophogeal sphincter not fully relaxing during swallowing. (Human Disease Ontology, DOID_9164)

Genes (18):
- ACD (ACD shelterin complex subunit and telomerase recruitment factor)
- ADRB2 (adrenoceptor beta 2)
- HLA-DQA1 (major histocompatibility complex, class II, DQ alpha 1)
- HLA-DQB1 (major histocompatibility complex, class II, DQ beta 1)
- IL10 (interleukin 10)
- IL13 (interleukin 13)
- IL23R (interleukin 23 receptor)
- IL33 (interleukin 33)
- IL33R (interleukin 33 receptor)
- KIT (KIT proto-oncogene, receptor tyrosine kinase)
- LTA (lymphotoxin alpha)
- MYO5B (myosin VB)
- NOS1 (nitric oxide synthase 1)
- NOS2 (nitric oxide synthase 2)
- NOS3 (nitric oxide synthase 3)
- PTPN22 (protein tyrosine phosphatase non-receptor type 22)
- TNF (tumor necrosis factor)
- VIPR1 (vasoactive intestinal peptide receptor 1)
